Organism: Homo sapiens
Source: Enrichr library Virus-Host PPI P-HIPSTer 2020
Set type: human proteins that interact, or are predicted to interact, with a virus or viral protein
Resource: http://phipster.org/

Genes (144):
ALPK2 ALPK3 ARHGEF11 ARHGEF4 ARRB2 ATM B2M BAG3 BRCA1 BTN3A2 BTNL10P CADM2 CD1C CD200R1 CD200R1L CD28 CD300E CD300LD CD4 CD79A CD79B CD83 CD8A CD8B CDK2
CEACAM16 CEACAM19 CEACAM21 CEACAM4 CLMP COL12A1 CRTAM CTLA4 CTNNB1 DIAPH1 EP300 ESAM ESR1 EVL EZR FASLG FCMR FMNL1 FN1 GPA33 GRB2 HAVCR1 HEPACAM HHLA2 HLA-A
HLA-B HLA-C HLA-DMA HLA-DOA HLA-DRB1 HLA-H ICOS ICOSLG IGSF11 IGSF3 IGSF8 ILDR1 ISG15 ITGA4 IZUMO1 JAM2 JAM3 KAZALD1 KIR2DL2 KIR2DL3 KIR2DS2 KIR3DL1 KIR3DS1 LILRB1 LILRB2
LILRB4 LILRB5 LY6G6F MEX3C MOG MPZ MPZL2 MPZL3 MSN MXRA8 MYBPHL NCR2 NECTIN1 NECTIN3 NECTIN4 NEDD8 NRG2 PALLD PDGFRL PFAS PSG2 PSMD4 PTPRB Q6P2N6 RAD23B
SCN1B SCN2B SCN3B SCN4B SIGLEC15 SIRPB2 SIRPD SLAMF8 SLAMF9 SQSTM1 SRC SRPK2 STAT1 STAT3 SUMO1 SUMO2 TAPBPL TIGIT TIMD4 TRA TRB TRBC2 TRBV12-3 TRDC TREM2
TREML2 TREML4 TRGC1 TRGC2 TRGV3 TTN UBC UBD VARS1 VCAM1 VCPIP1 VSIG1 VSIG2 VSTM1 VSTM2B VSTM2L VSTM4 VSTM5 VTCN1

Gene set: Human gammaherpesvirus 8 K14
